Organism: Homo sapiens
Source: miEAA, miRTarBase mature

microRNAs (80):
hsa-miR-1-5p, hsa-miR-106a-5p, hsa-miR-106b-5p, hsa-miR-1249-5p, hsa-miR-1252-5p, hsa-miR-1277-5p, hsa-miR-1321, hsa-miR-146a-5p, hsa-miR-149-3p, hsa-miR-155-3p, hsa-miR-17-5p, hsa-miR-185-5p, hsa-miR-186-5p, hsa-miR-190a-3p, hsa-miR-205-3p, hsa-miR-2054, hsa-miR-20a-5p, hsa-miR-20b-5p, hsa-miR-2392, hsa-miR-3185, hsa-miR-3187-3p, hsa-miR-3606-3p, hsa-miR-3609, hsa-miR-3613-3p, hsa-miR-3942-3p,
hsa-miR-4271, hsa-miR-4290, hsa-miR-4306, hsa-miR-4477b, hsa-miR-4510, hsa-miR-4529-5p, hsa-miR-4644, hsa-miR-4668-5p, hsa-miR-4687-5p, hsa-miR-4716-3p, hsa-miR-4720-3p, hsa-miR-4725-3p, hsa-miR-4728-5p, hsa-miR-4739, hsa-miR-4756-5p, hsa-miR-4796-3p, hsa-miR-483-3p, hsa-miR-5011-5p, hsa-miR-513a-3p, hsa-miR-513c-3p, hsa-miR-519a-3p, hsa-miR-519b-3p, hsa-miR-519c-3p, hsa-miR-519d-3p, hsa-miR-526b-3p,
hsa-miR-541-5p, hsa-miR-545-5p, hsa-miR-548ah-5p, hsa-miR-5585-3p, hsa-miR-5585-5p, hsa-miR-561-3p, hsa-miR-5681a, hsa-miR-6076, hsa-miR-6127, hsa-miR-6129, hsa-miR-6130, hsa-miR-6133, hsa-miR-646, hsa-miR-6508-5p, hsa-miR-651-3p, hsa-miR-6731-5p, hsa-miR-6758-5p, hsa-miR-6760-5p, hsa-miR-6780b-5p, hsa-miR-6783-5p, hsa-miR-6785-5p, hsa-miR-6794-3p, hsa-miR-6797-3p, hsa-miR-6797-5p, hsa-miR-6837-3p,
hsa-miR-6856-5p, hsa-miR-6883-5p, hsa-miR-8067, hsa-miR-8085, hsa-miR-93-5p

microRNA set: CNOT6L
